NONMMUG023114
Mus musculus, miEAA, NPInter mature

microRNAs (2):
mmu-miR-339-5p mmu-miR-486a-5p
